Transcription factor: INSM2 (INSM transcriptional repressor 2)
Species: Homo sapiens
Database: ChEA3 tissue library, endocrine glands
Content: genes co-expressed with the factor in samples of this tissue

Co-expressed genes (300):
HMX1, SLC1A2, STMN4, PIRT, FREM2, PEG10, FBN2, SLC2A12, GK, ADGRL3, FRMD5, PWWP2AP1, GPRC6A, SLC4A10, GPC5, HEPACAM2, CDK6, TAB3P1, CYP51A1, PDLIM5, AC254952.1, RP11-86K22.1, DPP10, KLHL15, AC004980.10,
PTP4A1, ONECUT2, CSAG4, GUCY2F, FBXO10, SLC31A1, MAGEA5P, PHOX2B, RP11-22N12.2, ZNF680P1, SERPINA11, RBBP4, NRK, YWHAG, SLC34A1, CDC25A, SLC8A1, PTPRH, PSEN1, CTD-2561J22.2, BZW1, OR2W2P, OR2W6P, THAP12P3, ADAMTS12,
SCML2P1, B4GALT5, YES1, PPM1AP1, CEACAMP5, FANCD2P2, TFRC, FOXN4, RP11-212D19.5, SAR1A, OVOL3, C2orf66, AC020550.7, OR2B2, CSAG1, SPATA31F1, RP11-753G20.2, NUFIP2, TLX3, HDGFL1, SOCS4, HMGCR, RFX6, CTD-2525I3.8, MTATP6P16,
VDAC1P12, PANK3, OLA1P1, STMN2, CNTNAP4, RP11-1149M3.2, ZNF117, SEC24A, TAF9, SLC16A1, CEND1, RP11-58O3.1, E2F1, EIF4A2P2, VGF, RP3-406C18.2, ZNF844, RP11-330M2.4, CSH1, RPS2P1, LRRC3B, MIA, RP11-231E6.3, ZNF730, DIPK2A,
ELAVL4, SCML1, VCX3B, DCTN5, ZNF367, CERS6, KCNG2, GPNMB, HSPA4L, MCM7, NUP58, IL23R, SULT2A1, ZNF878, FOXO4, FRG2B, RDH12, FREM1, DKK2, FNDC3CP, AC009022.1, TUBB2A, RP1-106C24.1, CTD-2516K3.3, ATRNL1,
RP11-1E1.2, ENTPD7, RP5-966M1.4, IFRD1, LRRC66, NDUFB8P1, RNGTT, SEZ6L, PAGE2, SMLR1, HIF1A, KLHL13, RPE, KIF1B, ZNF602P, RBL1, CFHR3, MAGEA2B, RP11-366M4.2, CTD-2114J12.1, PVR, WNT16, AMD1, CDC42, MSMO1,
FABP12, BAZ1B, EPHB4, PRODH2, MAGEA2, GALC, HELLS, RAB8B, RP11-234B24.5, NCR3LG1, ZBTB11, RP1-142F18.2, CTD-3233P19.8, NIPA2P4, RAB5IF, WDR49, MTAPP1, CTB-118P15.3, CCNE1, PAICSP1, COX7BP1, GTPBP4, ULBP3, PRL, LTB4R2,
IGF2, CTC-429C10.7, RRAGD, ATP6V1D, TYW1B, PRR35, PEG3, VN1R80P, VDAC1P13, OR2B6, RP11-1070B7.2, EIF5P1, NEU1, OR9A1P, ZNF473, C9orf153, TMEM47, TMEM38A, RALGAPA1P1, TMEM38B, RNFT1P2, JADE3, ZNF887P, ARF4P4, OR2B7P,
AL022344.2, TRIM24, ZFHX4, RP11-30H9.1, KHDRBS3, CLCN5, EHD3, TAS2R3, MARK2P17, MAGEC2, AC079325.5, CDK2, LCORL, ODC1, IQCB2P, EZH2, RCOR1, MAGEA12, ADCY10, UBQLN1, CATSPERD, HSPA9, APC2, C4orf46, GNS,
CTD-2619J13.1, COL15A1, MTPN, OR11M1P, INSYN2A, RP11-14I17.1, CTBP2P2, VAPA, SGPP1, DDX20, CLDN12, SMIM13, SHISA7, SLC6A8, RP11-374I15.1, MTND4P29, WDR76, ATAD2, CTB-16J4.1, HASPIN, CHRM4, AC005559.3, CEL, RRN3, DPPA3P3,
AC004980.7, SHOX2, GLA, RP4-792G4.3, AC016772.4, CYP7A1, DHCR24, RP11-145O15.2, TXLNG, YME1L1, RP11-131O15.2, HMGCS1, UMOD, SLC23A2, RHEB, NPR3, SMURF1, MTND4P32, CTD-2410N18.5, AKAP9, NXF5, TMED5, PDE12, ZNF35, AC018638.1,
CIMIP2B, STRIP2, VMA21, LRIF1, CGA, RLIM, AMBP, VDAC2P4, OR8G3, POLR3D, NPTX1, NSG2, PLCG2, RASAL2, SAMD9, SCYL2, RSPO3, DCP2, LAMP2, HACD2, TGM6, CYCS, GRIA2, RP11-400G3.5, RP11-382M14.1
